Urinary_bladder (part 4 of 6)
Homo sapiens, Enrichr library Jensen TISSUES

Set type: genes or proteins expressed in a tissue or cell type
Resource: http://tissues.jensenlab.org/

Genes, continued:
GPD2, POM121, PIK3R2, HAUS5, MAP4K2, SDAD1, IL15, SNN, ITPKB, RFC5, GATA6, HOXB1, ADGRB3, DNASE1L1, BBOX1, SLC36A4, WDR24, FIMP1, RUFY3, CHST14, CIITA, NPL, RSPO3, ARL5A, RNF8,
OR2A7, FBF1, KIAA1755, PLAAT4, CHD8, INTS13, GLYATL2, NOL7, PIM1, RBM33, MIGA2, MARVELD3, ZNF483, ARGLU1, MOSPD2, LRRFIP2, TMEM196, LCMT1, LILRB2, FZD3, ANKRD24, DENND4C, NTN1, PURA, IFI6,
TTC3, HBQ1, TTC14, SPRYD7, CCDC117, HACE1, CD79A, PML, USF2, LRIT2, EDNRA, CEPT1, CREM, ACOT13, EFHD2, HDAC1, SCIMP, LCN1, CBFA2T3, ANP32D, BSDC1, USP42, PIP4K2A, FGD6, CASK,
SON, LOC100128374, ALAD, GDF15, NUDT21, ANKHD1, ADRA2A, ZFP14, ADGRF2P, EMC3, GRIK2, TRIM60, EVC2, CD3G, PAPPA, CSF2RA, GTPBP1, OR51J1, HAPLN3, PRKAR2B, ASTE1, SNCB, DCTN3, PLA2G4C, INHBE,
UBE2I, CEP19, OR10X1, WDR12, RABEPK, TMEM184A, ACADSB, NOMO2, PGBD4, TIMM8B, PIGV, ZNF296, CTSK, SASH1, DDR2, PAGE4, DTL, LINC01599, SERTAD1, LANCL1, DEGS2, S100Z, PRF1, URGCP, YA011,
NINL, NKIRAS1, ZCCHC8, EXOG, ATP4B, LONRF3, ZSCAN32, NARS2, MAP3K6, KCNA4, WDR45, DES, OASL, KLHL11, OSR1, H2BW2, POTEJ, CLK4, LMF1, BABAM1, LILRB5, EIF4EBP2, AIP, ZNF142, STT3A,
DPPA5, LGALSL, DHRS7C, KIF5B, ZNF619, FNDC5, FADS1, CACNA2D4, C14orf39, PAPSS2, CLCN4, MAP3K4, MAB21L4, STX16, MSH4, LIPH, RIOX2, ANGEL1, LOC100288332, ARSF, GCG, CRYL1, JPH2, EMILIN2, CAP2,
COA3, TAF11, NDUFA5, NUPR1, MAPKAPK5, RBM18, KCTD2, FLRT3, GABRG3, ETV7, HGF, CENPH, MRPS18B, MED23, UQCRQ, IL37, CR1, MOB3B, LSM12, CTR9, NUDT1, SPATA12, ARHGEF28, TMEM17, RIC1,
ZPR1, DGKA, POLI, GOLGA8B, HLA-B, MZT1, NR1D2, PMVK, RBP7, SLC1A1, DOP1A, ALDH16A1, GPR62, POLK, ZNF641, TRIM62, P2RY12, TM7SF2, PSMA8, PQBP1, FAM30A, IMMP1L, SCN1B, FABP4, GABARAPL2,
EXOC6B, SLC35E1, KLHL8, HMGXB4, MESD, SIRT6, PNPT1, SCCPDH, CRTAP, SHROOM2, OVOL1, AGR2, TAS2R60, TNFAIP6, SERPINA6, PDZK1IP1, PTRHD1, GTF3A, CCDC89, TEX35, SELL, ZNF84, TFB2M, DOCK4, CAPN12,
FHOD3, LHX1, PRSS8, TTC27, PLA2G4F, DMD, CKAP2, DRAXIN, RLIM, SYT8, ZCCHC10, FGFR4, RPS14, CEP57, CALM2, ATP5MF, YARS1, FOXN4, NTF4, MPHOSPH10, PEX26, SMPX, EPB41L4B, NRGN, PRAG1,
SCTR, H3C13, TSC22D2, ZNF559, XKR3, SKIDA1, GSK3A, PSIP1, NMB, CEACAM21, BTBD3, PNMA8A, PCDH8, MTUS1, ATP2B1, ADSL, MAP4K1, TNFSF13B, MPZL1, TIPE2, PPP1CA, RALGDS, SAMD13, C2CD2, CXorf65,
ANGPTL6, FASTKD4, OPN3, DNAAF5, CNMD, CEMIP2, UBC, NUDT8, CEP78, DAP3, SYN1, FAM124B, TSEN54, CD200R1, PPP1R3C, PAK4, SESTD1, SLC25A35, ADGRL3, A2A3Q1, ARHGAP44, PDCD7, TSKS, TYW5, SSX5,
MIF, NT5DC4, BHLHE22, IAH1, F8WDT6, MLST8, PDPN, SLC7A1, TPBG, RAB1B, LOC100653515, KLHL27, ZDHHC11B, KCNN4, MXRA5, CDK6, NEMF, CLEC18B, CLEC12A, GLS2, SMOC1, PRDM6, SLC16A7, DUS4L, AGTRAP,
XPC, CHEK2, NAA30, CPNE9, LPP, ALCAM, WDSUB1, SAP30, ACAP1, ZNF740, IGSF8, NUSAP1, MTBP, IPO8, NOC3L, TCF7L1, CYLC1, SLC39A4, CHRNA1, NUDT22, FOS, ATG16L2, BUB1, VEGFA, MYO15A,
ZNF785, ATP5MC2, FRMD4A, RFX7, ADGRB1, FAM180A, KLHL2, TOR1A, PHF8, USH1C, XIRP2, ERCC1, TMEM258, DENND1A, FARP1, RIPK2, CASP7, ACER2, MT-ND5, RTL3, BCAM, LAMA5, CCDC158, TENT5C, CENPU,
SINHCAF, ACOT1, ABHD2, MTMR6, CASQ1, KRIT1, WDR46, ELMO2, ATP6V1F, ZNF7, TIMP1, H4C13, HEYL, GSTT1, ERAP1, PRKD3, CAST, ADIG, MINPP1, KCNK1, MTSS2, TLN2, ZNF572, ZNF292, TMEM154,
ESR1, ATRN, TBC1D9, C3orf38, GSPT1, HJURP, ACO2, CLCN6, LRP5, OSBPL8, GINS1, PPM1G, TNFAIP1, PLXDC1, POM121L12, ZFAND2B, OSGIN1, TOR2A, DELE1, TLCD4, PLEKHJ1, USP24, ZSCAN2, MYD88, HIGD1C,
CDH12, CNNM2, KLHL4, GIMAP2, PALLD, NRAS, UBL3, KIAA1143, BAP1, HPS4, IPMK, ZNF773, TDRD5, CRIM1, MAGIX, PPP1R3E, IKZF3, ZNF420, PLIN1, ZBTB26, PIK3CG, CEP41, PGAP6, KLF3, CLEC3A,
SET, ZNF287, RAPH1, CARM1, NEXN, FCRL5, NONO, C1orf115, ALDH7A1, BSPH1, PTPN4, CAB39L, BACH1, ALDOC, KRT72, KLF8, NOX4, DPEP2, SPCS3, ZNF197, LHFPL2, NOX1, DPP8, CD70, LRCH2,
DHRS9, NKX3-1, SERPINB13, CCDC78, SYAP1, FGB, GNL3L, CLEC4D, NKAP, PTPRU, MKX, CARMIL1, UQCRC1, IL18BP, CANX, ADH1B, RRH, DSE, ERO1A, ERH, ISLR, TMEM230, TLCD5, ADAD1, TRIM63,
CCDC191, CCDC169-SOHLH2, STXBP5, RPL26, IQSEC2, LGALS4, SORCS2, NECAP2, HSPA4, P4HB, HSPA1B, KMT2D, CXCL6, OTUD6B, RC3H2, KLHL24, CCDC57, ACSL5, TANK, BET1L, WDHD1, CALHM6, EP400P1, CALHM2, KDM7A,
RPS3A, AS3MT, TAGLN3, SYNJ2, GANC, CYP2D6, ANAPC7, SCFD2, APOH, NPY5R, SLC15A1, CHRDL1, ZNF614, SSX2IP, NUS1, E2F8, GART, MED25, IQGAP1, AKR1C1, ATP5MC1, CFAP119, NCOR2, PLEKHF1, ABCD1,
MT-ND1, SHISA3, PIGW, UNC5CL, AQP4, PSRC1, KCTD14, PANX2, H3C2, PKN1, OAZ3, CEP85, MS4A6A, PDXK, KCTD3, SLC25A12, CBY2, BDH2, SIX1, CD19, EPHA6, ZBTB44, GOLIM4, CHD7, RAB15,
HOATZ, EXOSC7, SPTBN4, ZBP1, PLEKHN1, FLRT1, ELMOD3, OARD1, TRAF5, ZNF397, CDAN1, ARRDC2, ATP5MC3, ALDH2, NADK, CT83, MBNL2, NARF, KRT76, KCNIP4, CMTM8, CPA3, SARM1, TNNC2, ABTB1,
PSMB9, SLC25A4, HMG20B, PSTK, MTIF2, IVL, RIMOC1, CLMN, NBPF15, CCT8, CYBB, NRARP, POU2F1, MON2, LARGE1, GPRC5C, KRT40, MCM6, BMP2K, SPNS1, SLC66A2, SOFU1, SMCR8, CCT3, ZSWIM4,
CWF19L1, SNRNP25, PCDH7, POLE, CENPT, SS18L1, HILPDA, DST, GREB1L, FAM153CP, TBX19, UNC93A, PANK2, RANGRF, HBB, C15orf62, RAI14, PHF21A, HES1, ZFX, EHD2, APLNR, SRGAP2, ST6GALNAC4, DUXB,
ERCC5, TCF7L2, PRKAR1B, HNRNPC, TMX1, FAU, PACS1, LRRC39, CAVIN4, KDM2A, RAD54L2, NMRK1, MRPL38, ZNF606, PPP1R15A, PLPP2, METTL2B, DCTD, RCN3, KRT6B, CENPI, ERMP1, DTNB, FKBP2, EPS8L1,
IRX3, KLK5, CPEB3, PDCD1, GAREM2, UNC5D, CD74, AOAH, DUS2, UNC13A, OSR2, SH2B1, THRSP, SPI1, PTS, SLC4A5, ERO1B, ODF2, AHNAK2, EDRF1, PHIP, RAI2, FGFR2, APOL1, CDK5,
VILL, KLHDC8A, ADA, SEM1, DPH1, HSF2, PROSER2, SLC6A8, SLC39A1, GLS, TCF20, TMEM44, LMAN2, VCF2, SEMG2, GPRIN2, PNPLA8, COA6, CCDC85C, ICOSLG, CABP7, BPI, H2BC1, PFKFB4, PTPN22,
INF2, TRPV4, MED20, SLC30A3, LMNTD2, ASH1L, ZMYM2, SLAIN2, KCNS2, ZNG1A, SNX9, CCL23, DUSP23, LY6E, RAD18, DCAF12, FAM120A, ABT1, BEX2, STYX, AP5Z1, FAM25G, OR8K1, P2RX1, SLC25A23,
ACSM2A, PPM1A, MAP3K21, BIVM, JADE1, KLC1, MRPS33, RTL8B, BPHL, C11orf21, DHAS1, TBC1D2B, APOBEC4, ZNF816, BAIAP2, MPZL3, OTUD5, MAP2K6, TRDMT1, KLHL9, CXCR4, ZNF547, MTM1, CYP2U1, AFP,
IVNS1ABP, NAP1L4, H2AZ1, ITGA4, RPS19BP1, TENM3, TFG, ZXDB, CEP295, SMAP1, NDRG1, ELP1, SYNGR3, SLX4IP, ZFP2, CPNE3, EDEM1, ABCA1, ACSS2, NDUFB10, RRAS, ADAMTSL2, AHCYL2, H2BC12, ITGAX,
SEMA4F, ARHGAP10, NOM1, PUS7L, AL583828, KIDINS220, CTXN1, CALML6, DUSP10, NFKBIA, PRCC, CDRT15P3, KALRN, CACNG1, PHKG1, IFNB1, VSTM4, FGG, LHFPL1, CFAP52, DGKZ, RIPK1, SRP68, SYNGR2, SLC7A5,
TSEN2, LRR1, FARSB, NDUFA6, GCSAML, ACTR10, KRTAP24-1, SORL1, FBXO30, THAP7, THAP5, NLN, TMEM156, RNF122, UFD1, GABPB2, FAM184A, YG018, UNC5C, CCDC88B, TECPR2, ZNF608, ZNF501, ASPM, ACCS,
DHRS4, MT1G, OSER1, OTUD7B, PIGQ, SHOC2, ZNF587, HELZ, IKZF4, NARS1, ZC3H13, SF1, THNSL2, ZC3H10, KCNK2, BRS3, SPC25, EHD4, TXLNG, SLC35F6, SHANK3, ACBD6, SRP54, TPGS2, MAT2A,
SLC19A4P, ADPRH, GRK3, PDK1, KNTC1, ACSL6, SECTM1, TRAM2, KIF4A, FNDC10, GPM6B, SPRYD4, ZDHHC20, ZNF146, RWDD2B, DYRK1A, DOK6, PGAP2, ARF3, ZNF763, SARNP, CYP4B1, CDKL2, PDZD9, MLKL,
CYP2A13, ATG4C, NICOL1, RNF19B, RPS15, GPR153, CHAT, ZBTB17, API5, PAK1IP1, FGFBP1, C6orf132, ST6GALNAC5, IFITM3, MCUB, PROM2, CP, FBXO8, ADCY8, LPAR5, AURKAIP1, WDR62, FUZ, CES5A, EIF2B2,
GRIA3, FOXA3, SLC12A9, OIT3, TJAP1, RASSF3, NIPAL2, REEP4, KLHL6, GSTP1, CNPY1, SCP2, ITPRIP, IFT38, KLHL15, ACOT8, TGFB2, NAA15, KEAP1, ADCY2, ZC3H12A, RAB3IP, RBM34, CCDC175, PLCB2,
SNX14, RCAN2, PFDN4, FCF1, SLC4A11, ARL6, DGLUCY, TTC13, BANF2, KLHL42, MICAL1, KRT10-AS1, ZNF362, PAPLN, KLHL29, FICD, RND2, TNR, SH3RF3, ESM1, SYNCRIP, FARS2, RAB13, TOP2A, CCNY,
GRAMD1C, SSTR1, STK35, TSBP1, BLOC1S2, RILPL1, SETDB2, TMEM131L, CXCL12, PXT1, EIF2S3B, SMARCA5, MTMR10, TIMM17A, MYO1D, VGLL4, DBT, ZNF221, MTERF1, ANKRD35, CT47B1, SLC35F3, GZMB, SNAI3, RPL3,
SCAI, C4orf36, TRMT1L, PDGFRA, CCNJL, ARHGEF1, CLNS1A, RFXANK, ADAM8, CRIPT, SLC27A6, FBN2, SPINK9, DAXX, VANGL2, RPS26, ARCN1, NUP214, SLC67A2, RABEP1, KIAA2013, THEMIS, TBL1XR1, RGS7BP, ARPP21,
MSLN, AGPAT3, LZTR1, ZFAND2A, IMPACT, TMEM177, DEFA3, IFT70B, EBNA1BP2, AP2A2, FMO1, PNN, P4HA1, NR2C2AP, NUP62, OXGR1, SLC6A1, PLTP, YEATS2, XKR4, LINC01560, RAB9A, TAFA5, PARVG, FHAD1,
TIAM2, PLAC8, FSIP2, H2AC20, STAB2, CTSB, SPINK5, OR1S2, RNF7, VPS41, ERICH2, USP1, CEP97, TLK2, NOSIP, ZMIZ1, TMEM63B, ATXN7L2, ANPEP, LOXL4, DENND2A, REM1, EEIG2, PRR23E, WNK4,
CNOT6L, ZDHHC24, IDH3A, STIM2, PTPRZ1, SGK1, MIEF1, BCLAF1, ABCA7, GLYCTK, A6NFM0, NECAP1, CYB5B, SMPDL3A, HSD17B3, RELA, B8ZZY5, MIDEAS, MCF2, ELOVL3, FAM151B, ZMYM1, RNF150, NES, PPP2R2C,
SOX9, ASTN2, TACSTD2, KIF24, RTL8C, COQ7, SETD2, SH3KBP1, ZNF549, AKT1, DUOX1, RTP4, STOML2, KDM4A, HBZ, STEAP4, PTK2, RPS6KA1, OR1M1, KIAA1191, AGAP5, YIPF1, PAX4, MPHOSPH9, PRKG1,
TNMD, AGR3, PGP, SCN2B, COPG2, CST2, SALL1, PDZD4, FKRP, NTNG1, ACSM6, ZFP37, NHERF4, TRPM8, RTRAF, SEC61G, IDUA, PGM1, ANXA2R, CDKN1C, HACL2, CHMP2A, NUDT9, CD34, DPY19L1,
TCERG1, VAC14, ZSCAN25, EPN1, MORN3, TNNC1, ZNF195, EMC10, PTTG1IP, CASKIN2, NFKBID, ALG6, TGFBR1, TATDN2, TMPO, VCPIP1, PLAC9, LIME1, Q5XPU7, PZP, ARRB1, VNN2, CCR8, ARHGEF15, RHPN1,
ACSL4, ZNF783, HPSE, PBX4, SMARCA1, SOCS7, ACKR1, KCNA5, SULT1A1, MITF, CACNG5, PACS2, TMTC1, FRMD5, HRK, RWDD1, CENPA, TMEM222, ZC3H3, MAD2L1, ZKSCAN5, GOT2, CWF19L2, GAD1, KAT8,
CCDC77, LRRC8E, SFT2D2, TCEA1, GPR135, ATF1, DIAPH1, FIBCD1, ABCA2, RASSF8, PSMA5, SFR1, DOCK8-AS1, SUGCT, ZNF354C, C21orf91, MCM4, PDCD6, BRD7, MIMS1, DESI1, CRNN, ZNF112, PPP5C, FGD3,
FIBP, CCDC74B, ANXA4, NOL11, MAFK, CHD9, GAB2, DYNLT3, MCUR1, DRAM1, PFDN5, QDPR, ACSS1, ARHGAP29, RASSF9, ABL1, ITIH2, SYCE2, MORC1, IER2, PGAP1, PFN3, TEAD1, RTCA, ING1,
ARHGEF39, ATIC, KDM6A, MIEF2, ZBTB18, MARK3, RTP2, SLCO6A1, CRACD, THG1L, INPP4A, CAVIN3, SMU1, RCN1, PRRC2B, ABCB10, ZCWPW2, USP17L13, N4BP2L2, BPNT2, KIF18B, CFAP210, MAST1, LINC02914, TEX36,
NDN, HLTF, CYP27C1, P2RY2, APOBEC3G, PLA2G2D, SENP3, C2CD4B, COPA, AJAP1, PLAUR, FLT4, ZFC3H1, TMEM119, CNNM3, METTL3, TMEM33, SLFN11, OR10V1, SLC37A1, TMEM201, HADHA, FTMT, RFWD3, C2orf69,
TRIM21, GDF10, CD200, PHTF1, AOX1, GLTP, MLIP, GPALPP1, SORD, RMI2, SHROOM4, AK3, DLX4, TXNDC11, NEK7, PHYH, LDAH, PRKCH, ZNF318, MTG2, KDF1, SCNN1B, LRIG3, TTYH3, TKTL1,
EFHC1, PEX3, PRKRA, NDUFS6, PPTC7, IRF8, MEX3B, BTLA, PHLDB3, FH, ZNF419, C14orf132, TPD52, BCLAF3, PPARA, ALG1L1P, CLPB, PEG3, DCD, DNAJC16, PDCL, C9IZ59, ELAPOR2, CLCN7, PICK1,
HRH1, UQCC2, XDH, PBX3, SART1, RXFP1, DUSP7, EBF1, PSMC5, LRRC8C, EPC1, ABAT, ARMC10, TPX2, CBX7, RNF135, ZNF792, EDIL3, ARRDC4, DSN1, PPL, ZNF334, PAQR5, CTDSP1, EPO,
KCNA3, MREG, PACSIN2, TOP2B, NRXN1, DEPDC4, DVL3, MUC12, IL23A, RERG, KDM5D, PHACTR2, CSNK1G2, TMLHE, FFAR3, SDHB, ALPK3, ARHGAP18, KCNAB1, SLC24A1, SNAPIN, SPAG6, LOC152586, WDR11, SUSD3,
CTSA, TRIO, PRELID3B, OAZ2, TOX3, STX18, MB21D2, ALDH8A1, INSIG2, SULT1A2, RECK, VWA3A, PARP8, BCL9L, UTP23, GSDMB, KRABD3, XKR8, CSPP1, KLKB1, ZNF233, MAP1A, SV2B, ZNF80, PECR,
CCNB1, MMACHC, RAB24, RNF220, BEX3, FAM167A, FOSL1, SERPINB1, PRKAA1, CDV3, KLHL26, NXF1, HIGD2B, LIG1, SEBOX, CHD4, ERGIC1, USP22, MMP1, CENPC, MOGAT2, NLGN2, TMEM223, DLGAP4, ATP2B2,
PKIA, HPGD, ADAT1, TOM1, HECA, SNCA, RUNDC1, ZGRF1, PPP1R14B, ERICH5, NEBL, PARD6B, PLD3, OR52E2, PTPRB, CD1D, PMM2, UQCC6, COPS4, TIMM13, ARRB2, PLEKHH2, CLECL1, PDE1A, ECHDC1,
RNF11, VWA3B, SEPTIN10, ATG10, TCP10L, BRINP3, CHMP4B, KIAA0586, MSANTD2, CCT2, ACOX3, ZNF555, CCDC74A, ZNF770, SLC9A5, MLLT6, TAFAZZIN, HYCC1, ARID5A, SORT1, RPL8, PUM2, MRO, HHIP, ZC3H8,
ZBTB39, FAF2, WLS, WNT9A, CPAP, FAM168A, STAC2, OR13C3, ARMC9, WEE2, CARS1, PALD1, RPA1, NECTIN4, HELZ2, LUM, AHSA2P, ITGA6, RNASEL, ARMC2, RIOK2, TSR2, FRG2B, NOP2, SENP6,
RAB1A, CYP2R1, LINC02868, HGFAC, ALPK1, CAPZA1, IL34, MAP2K5, FGFR1OP2, CLCN3, FAM120A2P, ALDH1A1, RBBP5, XKRX, FAM186B, CYP51A1, PRDM16, TNFSF15, F3, BIRC7, ZNF48, NDUFC2, ELN, WFDC8, OR2C3,
RUFY4, CRYZ, P4HA3, ABR, ISX, POFUT2, GZMK, MINAR2, TRIR, SMN2, EFCAB10, CBLN3, BMP3, CCDC73, F5H2M6, ESF1, TRIM47, GALNT10, ITGA5, CTSW, RGS1, DCLRE1A, SLC46A2, ALG10, PPP2R5E,
MANBAL, CADPS2, IGFBP5, GPR160, LINC02871, BAHD1, TNPO2, PDGFC, ZNF562, GPHRB, JKAMP, ACTRT2, GRB10, BTF3, COQ8A, ANKRD20A2P, ZNF581, RPL10A, H2BC17, BLTP2, PSMA4, EVPLL, TOMM40L, EFCAB3, PPP2R2B,
HNF4A, ELK3, WDR90, POLA1, EIF4A3, FRAT1, TMC5, PADI3, DEDD2, GON7, DECR1, GCSAM, UNC50, CDHR4, CFAP68, CWC27, TOPORS, CCT5, SMYD5, MICALL2, IL36A, ZBTB48, DNAJA1, POLR1B, CSNK1G3,
STYK1, ADAMTS8, FAM110C, ATP6V1G2, CDC37L1, ITGA3, BCDIN3D, MS4A14, ATP6V0A2, APBB1IP, ZNF443, LARP6, CCS, TLN1, TCEAL6, MSL3, CIP2A, TBCE, MYH11, MAP7D2, REV1, CTDSP2, ADNP2, SEMA3A, SRP19,
PSMC4, CTNNA2, GNG10, KLC2, MSRB1, SLC32A1, CKAP2L, B5MC12, FRAS1, WDR13, H0Y6H1, SART3, EIF1AX, CHRM4, RP1-241P17, HSP90B1, CPM, SSNA1, ZNF175, WARS2, TSPAN1, PPP2R3A, PAG1, TMPRSS4, CEMIP,
MECP2, KIF26B, LDHA, ELMOD1, ZNF550, DYNC2I1, DMRT2, TBC1D17, PIGS, FAM9A, EXD3, METTL26, TPRN, MOSPD1, CYGB, NPIPA1, DNAJC19, SLC29A3, TMEM126A, ABHD4, MRPS7, NDUFB4, MPDU1, HAP1, PRR7,
EIF2AK4, WIPF3, CHSY1, LARP4B, ABLIM2, COG3, UBR2, MYOC, SIRT5, DDA1, LRP4, H2AC21, PON2, COLGALT2, NOP14, ARRDC1, YI025, MBTD1, CALHM5, MARCHF2, ENOX2, BOLA1, QSOX1, PCDHB16, AFDN,
EPHB2, ANKRD18A, GTPBP8, ASH2L, TNNT2, CISD2, H3C3, CXorf38, GPX4, TNFSF13, EPM2A, CHMP5, DTWD2, G3BP2, ANO5, DDX31, PPA1, ABCG8, SARS2, RAD17, MARS1, HELQ, ZSCAN31, EGFLAM, DNMT3L,
SOBP, CDY1, SLC10A4, HVCN1, CES1, ACTN1, PXDNL, HOXA1, OSBPL10, TDG, ABCD3, AP1M1, HSD17B11, MOB4, CCL15-CCL14, EDNRB, IGSF6, ARSG, ERI1, UBAP2L, SAAL1, HOXA13, TSEN15, CRLF3, TPP1,
PLEKHS1, DEAF1, TASL, MAP6D1, IL1RAP, OVCH1, FSCN1, LRRC28, HYOU1, CUL4A, RCOR1, B3GALT5, CPED1, SLC5A12, TMEM26, PROCA1, USP43, HOXB5, PPP1CB, S100P, PSMD12, RIC8A, ZNF90, MGAT4B, PI4KB,
ADCY10, RASGRP4, ARNT2, DEPDC1B, KRTAP22-2, STK11IP, SLC5A6, GALNT15, SURF2, ERICH4, TANC2, FCRLB, MPLKIP, PRRX1, FGD5, SRD5A3, NEO1, PLEKHD1, GPC6, KRT31, CARMIL3, TMEM237, ZNF414, SLC22A17, ZNF257,
RBBP6, RASGRP2, GXYLT2, NOB1, KCNE3, RAB29, NDUFB7, RUNDC3A, HUS1, EPHX1, ZNF652, ZNF154, AKR1B10, ACAT2, TEFM, MEOX1, RORB, COBLL1, FOXD4L1, AGXT, BCHE, DNAJC3, CIB1, MRPS26, TOP3A,
PDHX, VPREB1, NME7, ENO2, NPS, LRIG1, DERL2, AASS, SLCO2B1, TFPI2, PRPSAP1, UBE4B, TECPR1, PHF6, ETFBKMT, CCDC81, ELOB, CLCN5, PSMG2, KCNJ8, VKORC1, HEY1, SF3B2, OSBPL1A, GTF2IRD1,
TTLL9, KNG1, OFD1, RYBP, NBEA, SLC51A, PGRMC2, RPS7, PFDN6, OTOP3, FGL2, ANO10, NTRK2, EXOC5, RAMAC, PPCDC, TJP3, GNS, SSX2, EBF3, ILF2, IRAK1, LPAR6, WDR43, ZNF664,
FSTL1, MFF, HDAC8, APAF1, MYH3, OR8U3, RBM12, BRMS1, FAM120B, PSMG4, RALGAPB, MMAA, FBXL12, IFT80, DPH3, SLC38A7, WNT5B, C1QTNF9B, TMEM181, SSH3, HACD2, KREMEN1, LYVE1, THUMPD1, TMEM62,
UBE2S, SLC46A3, LGALS1, MID1IP1, STRAP, MAPK8IP1, DCUN1D4, ALKBH8, JAK1, TM2D2, CDK2AP1, H2BC13, SOST, GPR149, RBM27, PROX2, GFPT1, ELP6, IGSF21, LATS1, LARP4, ATP1B3, TAFA3, EIF2B5, MAP3K7,
SPN, CX3CR1, TMEM215, LPAR1, APOBEC3D, MYO18A, STAT3, ALPL, NSMCE3, ANKRD42, NIPAL4, C2orf42, ARL3, GPR82, PEX16, MZT2A, PIGX, THNSL1, FAM217B, L3MBTL1, WDR70, TIMELESS, AMDHD1, AASDHPPT, ZNF236,
ACER3, SLC25A6, MT1A, METTL25B, RAB27A, DENND3, MDK, BRMS1L, SYPL2, IL24, DOK4, RORC, FUNDC2, PLA2G4A, AP3M2, ATP23, ADCY9, THOC2, LITAF, PHLPP2, DGKH, NODAL, PDHA1, XPO1, IFI44,
RGCC, NBPF12, ZFP41, B4GALNT1, SCAND1, NKPD1, FOXD4, ADGRE3, WTIP, DENND4A, SPTBN2, PTMS, OR11H4, KLHL22, CORO2A, PMCH, COX18, GRB2, SYT14, CDK18, CNTN1, RSPH3, C1orf21, PKHD1L1, SERPINA5,
PARD6G, BTBD16, NLRP7, TMEM79, NDUFA11, DHCR24, HERC1, C12orf57, AZIN2, RAB2A, TBC1D22B, TMEM175, TCN2, DNAJC9, THOC7, LOXL3, SSH1, ADNP, ATP6V0D2, KCTD7, BLMH, KRT26, ZNF846, ZNF219, CAAP1,
PPP5D1P, FRMD8, ADGRV1, LLPH, RNF2, GOLT1B, OR2T11, MMP14, SNRPG, ST6GALNAC1, FSIP1, LAMTOR3, ZNF621, PARK7, TMEM200A, KIF1B, OTUD3, CCDC90B, FCN1, SLC16A5, ROBO4, SPMAP1, GLI2, MIPOL1, ZBED4,
OXCT1, RGS12, DRC5, FGF1, BCL2L13, MAVS, OR6K3, RASA4B, NHERF1, BNIP1, TERF1, LRRC58, CDC14A, MRPL36, DHX15, PPP1R11, TANC1, RNF43, ZBTB14, AGFG1, PWP1, SYNJ1, GPR137, SYCE3, SLC16A3,
C14orf119, LRRN3, RGS9, RTL9, CEP192, NCSTN, UBTD2, SLC46A1, SNX21, YDJC, TMEM255B, PRPF4, USP13, TPD52L1, ZNF134, LRRC2, LIF, XYLB, AJM1, MBD2, FAM171A1, C9orf78, EXOSC8, TEX264, ATXN7L1,
TNKS2, SIK3, VWC2, CD164, ACD, MMP15, EPB41L2, SH3BGRL2, TM7SF3, VTCN1, TIMM23B, COMTD1, SLC35G2, MEIOB, LRFN3, TRAK2, ELL3, CGRRF1, ADH4, USP12, TMEM161A, POLE3, IRF6, NBEAL1, ITK,
NCS1, TMPRSS11F, BUD23, ZNF100, IER5, C1orf74, CD72, PRKCD, PTPA, ANKRD13B, PLK1, SPIN4, DDHD1, BLTP1, DIPK2B, GLT8D1, MED12L, PPP2CA, SLC1A7, NAT14, PPARGC1B, TLE3, BAZ2A, F6X152, CSTF3,
UBXN11, PITPNC1, GIT2, CTNNAL1, HSPD1, PLEKHO2, TCF7, MST1, PAQR4, AK2, ARHGAP4, GPR158, GADL1, POMT1, PCYOX1L, PDE4C, ALKBH6, DNAJB4, NAGA, SERPINB8, PLA2G1B, NIPA2, SAMD15, CPT2, ANKRD34B,
ITGBL1, MTSS1, UPK1A, PLPPR3, SALL2, RGPD8, ZNF512B, GAS2, RIIAD1, KIT, SLC2A3, ANKRD37, RPAIN, TNFRSF8, TNS3, I3L0F6, LINC01565, AMZ2, FAT2, GGT2P, COX16, AGAP7P, SUPV3L1, ATP8B3, SLC1A4,
FOXD4L6, USP8, NBAS, GRIN2C, RSRC1, THADA, TTF1, STARD3NL, C18ORF21, SP2, SARDH, RSU1, CNOT3, SNRPD2, TMIGD2, RPS29, CFAP97, OR4C3, ECI1, SEMA6A, RNF149, GUF1, GALE, CDC42SE1, SIM1,
XBP1, SGCD, RPL39L, EDAR, F5H898, NUDT19, HTRA1, ZNF605, POR, FCER2, KCTD9, LY86, PIP, OR10Z1, IZUMO3, LRIG2, H4C5, C4orf33, COPE, MTHFD1L, SPATA24, CCDC170, COX17, YTHDC1, PCDHAC2,
ZBTB10, NEFM, BICRAL, ITSN2, USP21, RPS28, HLA-C, C11orf52, MS4A13, RPS24, ASPHD2, DEFB124, DNTT, SIRAL2, PELI2, HSD17B6, TIMP3, TMEM42, IQCB1, SLC47A2, PCDHB6, C1QTNF8, CA12, NELL1, TMEM186,
RPAP3, SIT1, HAAO, BBS12, ACSL1, SOWAHC, CCDC140, ZNF440, C9JKK2, CD33, TSPAN15, BHLHA15, LTAP1, LILRB4, ZKSCAN8, FZD6, CTNNBIP1, PTK2B, ERRFI1, BAG2, XRCC1, HSF1, POLDIP3, DCAF4L1, EIF6,
LGALS9, NXNL2, HIGD1A, TRPS1, KATNBL1, PRDX1, DEXI, RANBP2, NAA50, SLC43A1, IFITM1, RPF1, CRTAM, CCDC107, TMIE, PM20D1, KAT5, KIAA0319, HSPG2, PHB1, NCR3LG1, WDR26, LRRIQ3, ZFR2, RHEB,
TLR9, IGF2BP2-AS1, OSBPL2, SERPINB2, MUM1, IL32, ADAP2, IFI44L, RNF44, HOXB3, DNAJB8, XPNPEP2, STMN1, ATP5MK, BTAF1, KLF12, SNX4, PRPS1, BTK, STAT4, PKDCC, CHFR, QTMAN, CENPN, SIMC1,
BRCC3, HDGF, THEM5, CDCA7, MCM8, LRRC72, INHBA, C8orf44, TRUB1, RPL21, ATP6V0B, SNRPB, GPR87, PSMA3, LSS, IGHV3OR16-10, TMEM176B, LOC101060360, TMC3, TGFA, DSCR4, KCTD20, ZNF407, RNF26, MEAK7,
CST7, HAO1, COL6A3, PPP1R3G, ZFP64, TIGD6, RAB30, DCAKD, GTF2H4, WDR18, TTLL10, NSF, H4C7, ACKR3, PITX2, MCCC2, EIF4E1B, NREP, LINC02907, UAP1L1, TP53AIP1, DGCR6L, MVD, GALT, PCMTD1,
RRM1, CASP2, ABTB3, NR1H2, FXYD3, TBR1, NRG4, WWTR1, PRKRIP1, LTN1, IRF7, TLR8, SLC35E2B, MINDY2, C16orf96, RIMKLA, ANAPC4, ASAP2, COPG1, ANKRD52, MMAB, MBTPS2, DLD, ISCU, BEX4,
ACADVL, GDNF, HOPX, LY6S-AS1, MPPE1, AVPR1B, PIK3C2A, INSYN2B, FOXK2, FXYD7, GJA10, TMEM52B, TUSC3, TRIM45, LMO7, IDNK, MDH2, TNS2, FTSJ3, CCDC116, MCMDC2, HDAC4, APOM, SNX31, CEBPG,
C3orf62, LSM6, ACTN2, UBOX5, APPBP2, CCDC82, SRR, CALHM1, TRIM73, SEMA4C, JOSD2, RBM19, KIF11, HOXD8, SLC9A8, LCA5, OXTR, ICAM5, PPP2R5B, ZMYND11, PARP9, RORA, ADTRP, SEC61A1, SGMS2,
GEMIN4, CCDC71, NAT9, SDCBP, RAE1, TFAP2C, AK1, EVX1, TCEAL9, GTF2A1L, CFAP96, LHPP, HPRT1, TMEM41B, ESCO1, SEC11A, SUCLA2, CLK3, KIF7, MYL5, LRRC27, CDC42BPB, DDIT4, GLYR1, ELMOD2,
ZNF286A, TAX1BP3, CCDC185, CCAR2, GARIN3, EPHA1, RASSF2, SCUBE3, STAG1, PDCL3, SLC35D1, BICD2, CEACAM18, KCNMB2, ZNF582, DPEP1, PI4KA, RAB3GAP1, PDLIM7, SPDYE1, SLC27A3, CACFD1, HOXB9, DRG2, NDEL1,
SPRING1, ERMARD, HYLS1, FAM89B, ARSJ, CAPG, HAND2, OR2AE1, H3-3A, KPNA1, KLHL33, ZNF484, GUCA1C, CAMKK2, SIGIRR, SULT2B1, UBB, IL27RA, CDC26, VPS9D1, SPATA9, IBTK, CSTF2, TIPE1, MYOM1,
TMEM176A, RNF31, HEXB, ARL6IP5, DDOST, ZCCHC3, ZNF45, SLC39A6, SPDYE2, PIGP, RPTN, MAP7D3, APBB2, GRIA4, FLI1, NDUFB9, CFAP298, CTNNBL1, MED26, CDC25B, TENT5A, CD9, CCDC87, KLHL18, ANKRD54,
TUBB6, SCAMP3, REN, COX15, LPAR4, EIF3K, OLIG3, ZBTB47, ALX1, TCTN1, FTSJ1, ASB13, H3-4, PRKCB, CSMD2, CFD, NDUFAF8, ICAM1, KCNQ4, SLC6A12, EZR, ELOVL1, RPP38, FAM86B2, WASHC4,
UBE2F, RNASEK-C17orf49, IGSF10, IDH3G, INAVA, FAM162A, TGFB1, SAC3D1, CYC1, MSN, PPOX, ASB2, GOT1L1, COL5A1, FER, SYPL1, TG, VPS8, AMIGO1, SCAF4, CT45A1, AP4E1, RALGPS2, NUDT13, PHC1,
CUL4B, FAT1, PKNOX1, ANKRD55, C7orf25, HINT2, SNRK, ATG16L1, CCDC93, VASN, CAPN3, DYRK1B, LRRK2, UBE2D2, LARS2, POLR2G, ZNF585B, PAN2, PRKCQ, SPINK1, TLR7, SEPTIN5, MCAM, CILP, NUBPL
